# L-tyrosine binding

Organism: Gallus gallus
Source: Gene Ontology annotations
Aspect: molecular function
Evidence codes: IBA biological aspect of ancestor; IEA electronic annotation

Binding to L-tyrosine, 2-amino-3-(4-hydroxyphenyl)propanoic acid.

Genes annotated directly (2):
- GPR143 (G protein-coupled receptor 143): enables, IEA; IBA
- YARS2 (tyrosyl-tRNA synthetase 2): enables, IEA

Identifier: GO:0072545
Synonyms: L-Tyr binding
Parent terms: is a amino acid binding; is a carboxylic acid binding; is a cation binding
